Structure: ABprapappp
Species: Caenorhabditis elegans
Database: WormBase anatomy annotations
Description: embryonic cell
Identifier: WBbt:0006587
Parent terms: is a embryonic cell

Genes expressed here (5):
- ten-1 (EGF-like domain-containing protein;Teneurin-1;Tox-GHH domain-containing protein): WBPaper00025239
- hcp-3 (Histone H3-like centromeric protein hcp-3): enriched, WBPaper00061340 | uncertain, WBPaper00005281
- egl-18 (Putative transcription factor egl-18): WBPaper00004833
- elt-6 (Transcription factor elt-6): WBPaper00004833
- nhr-2 (Nuclear hormone receptor family member nhr-2): uncertain, WBPaper00002779

Genes expressed here: WBPaper00040986 (4):
myrf-2 cnd-1 R144.3 pal-1

Genes expressed here: enriched, WBPaper00061340 (299):
kbp-2, smu-2, R02D5.1, frpr-2, vab-1, sas-4, kbp-3, Y45G5AM.7, T28D9.1, M03B6.4, ttc-5, chaf-1, ung-1, T27A1.2, smgl-2, Y47G6A.31, mtm-5, cyb-1, toe-2, Y23H5A.2, srh-33, let-418, ccep-135, cec-8, Y37E11AL.3,
tofu-6, K07C5.3, mec-7, bath-38, spd-2, W03A5.1, fmi-1, Y69A2AR.28, thk-1, fbxb-37, hsf-1, F54E7.9, C05D9.7, sax-2, tipn-1, fntb-1, smc-4, F40G9.15, T24C4.2, mix-1, hyls-1, smrn-1, set-1, zen-4, W04A8.1,
fbxb-42, pif-1, C05C8.5, cdk-1, csc-1, baz-2, sws-1, sas-7, hmg-1.1, ssup-72, ras-1, C07A9.9, tim-1, rnr-1, pafo-1, clec-12, Y75B8A.18, snr-3, attf-2, dnj-28, fbxa-128, F45E4.6, zmp-5, rfc-2, ced-3,
pup-2, cya-1, asp-4, smc-3, fzy-1, gmn-1, R11G1.2, sas-6, top-2, K09C8.2, tbb-1, ZK512.1, hphd-1, rmh-2, mex-3, sys-1, unc-86, ahr-1, F13A7.14, H14E04.2, C27F2.10, K03H1.7, sas-5, C46C11.4, ntl-2.2,
air-2, crn-1, sem-2, sgo-1, F11C3.1, rsa-2, C52A10.3, Y64G10A.7, cec-5, his-24, F54D5.5, srd-4, mcm-4, tost-1, C39E9.12, srh-170, attf-4, swsn-9, ztf-11, tbx-2, rsa-1, ctf-8, R04B3.2, fbxa-67, Y38F1A.4,
rgs-11, mcm-2, T23C6.4, brd-1, skpt-1, T05A7.3, mom-2, Y94H6A.3, frm-4, Y54G9A.5, hcp-4, F57G12.1, ify-1, spd-5, his-72, Y105C5B.20, W03A5.2, citk-2, pri-2, kal-1, hasp-1, ddr-1, erh-2, cdk-2, klp-19,
hcp-2, cdl-1, mel-28, sld-5, cku-70, chmp-7, F32H5.3, nasp-1, mcm-6, Y22D7AR.6, lin-5, E01G4.5, lig-1, pri-1, try-5, ctf-18, M02H5.8, air-1, knl-2, aipl-1, ced-8, Y37E11AM.2, wac-1.2, npp-16, bmk-1,
div-1, ptrn-1, sld-2, mis-12, mdf-2, rpa-2, Y43F8B.9, unc-61, pfn-1, mes-2, lin-32, unc-85, F33H2.3, dnsn-1, F58D2.4, F58H1.5, tbca-1, ctsa-1.1, kle-2, cyd-1, T25E12.6, pcn-1, nop-1, tpxl-1, capg-2,
his-60, hlh-3, kbp-5, wapl-1, lin-53, K08F4.3, ral-1, hmg-11, Y22D7AL.6, lin-46, bub-1, lin-1, him-10, aspm-1, nemp-1, cdt-1, mig-14, tba-2, inft-2, mcm-3, hil-3, scc-1, orc-1, pole-1, lem-3,
kbp-4, cyb-3, ced-11, C23F12.4, egl-1, nhr-91, rpa-1, C09G4.4, F07C6.4, psf-3, plk-1, E01G6.2, kbp-1, inx-22, Y50E8A.5, Y106G6H.16, F53H1.4, rba-1, str-225, egl-5, htz-1, tyms-1, shc-2, orc-3, unc-129,
F40G9.5, ndc-80, H03G16.5, cutl-18, ctf-4, F14F7.5, apc-1, pold-2, hcp-6, rif-1.1, T19B10.2, smo-1, ZK930.6, fbxb-78, cks-1, dlc-3, Y17D7C.6, his-32, T04F8.9, AH9.3, aakg-5, ipla-3, Y39G10AR.9, fbxl-2, F35B3.7,
tbc-19, rfc-3, ran-1, Y37E3.30, C49F5.6, F40G9.6, mcm-5, mab-20, Y17G9B.2, ddr-2, F26F4.8, olrn-1, mcm-7, F40F4.7, citk-1, sel-10, mps-2, knl-3, icp-1, npp-26, C29A12.1, C50F4.6, homt-1, hil-2
